Organism: Mus musculus
Source: Gene Ontology annotations
Aspect: molecular function
Evidence codes: IEA electronic annotation; ISO sequence orthology; ISS sequence or structural similarity

Genes annotated directly (1):
- Trmt11 (tRNA methyltransferase 11): enables, IEA; ISS; ISO

GO term: tRNA (guanine(10)-N2)-methyltransferase activity
Catalysis of the reaction: guanosine(10) in tRNA + S-adenosyl-L-methionine = H+ + N(2)-methylguanosine(10) in tRNA + S-adenosyl-L-homocysteine.
Identifier: GO:0160102
Synonyms: tRNA (guanine(10)-N(2))-methyltransferase activity; tRNA (guanosine(10)-N(2))-methyltransferase activity
Parent terms: is a N-methyltransferase activity; is a tRNA (guanine) methyltransferase activity
